NAFCILLIN
Homo sapiens, Probes & Drugs

Targets (14):
- ABCB11 (ATP binding cassette subfamily B member 11): biochemical pActivity 4.4
- AMPC: biochemical pActivity 4.65
- HIF1A (hypoxia inducible factor 1 subunit alpha): biochemical pActivity 4.9
- LMNA (lamin A/C): biochemical pActivity 5.93
- MECA: inhibitor; drug target
- PBP1B: inhibitor
- PBP2: inhibitor; drug target
- PBP2A: inhibitor
- PBP3: inhibitor
- PBP4: inhibitor; covalent
- PBPA: inhibitor
- PBPF: inhibitor; drug target
- PENA: inhibitor
- SLC22A8 (solute carrier family 22 member 8): cellular pActivity 4.46
